# RBM17 (RNA binding motif protein 17)

Organism: Homo sapiens
Source: TFLink, small- and large-scale evidence

Targets (6):
- AVL9 (AVL9 cell migration associated)
- KMT2A (lysine methyltransferase 2A)
- NCBP3 (nuclear cap binding subunit 3)
- NFAT5 (nuclear factor of activated T cells 5)
- NSFL1C (NSFL1 cofactor)
- RABEP1 (rabaptin, RAB GTPase binding effector protein 1)
